GO term: response to UV-B
Species: Mus musculus
Database: Gene Ontology annotations
Description: Any process that results in a change in state or activity of a cell or an organism (in terms of movement, secretion, enzyme production, gene expression, etc.) as a result of a UV-B radiation stimulus. UV-B radiation (UV-B light) spans the wavelengths 280 to 315 nm.
Identifier: GO:0010224
Synonyms: response to medium wave ultraviolet light stimulus; response to medium wave ultraviolet radiation stimulus; response to UV-B light stimulus; response to UV-B radiation stimulus; response to UVB light stimulus; response to UVB radiation stimulus
Parent terms: is a response to UV
Child terms with annotated genes: cellular response to UV-B (18)
Aspect: biological process
Evidence codes: IEA electronic annotation; IMP mutant phenotype; ISO sequence orthology

Genes annotated directly (9):
- Bcl2 (B cell leukemia/lymphoma 2): acts upstream of or within, IMP PMID:10200548
- Ercc6 (excision repair cross-complementing rodent repair deficiency, complementation group 6): acts upstream of or within, IMP PMID:10850428; IMP PMID:17145777
- Hmgn1 (high mobility group nucleosomal binding domain 1): acts upstream of or within, IMP PMID:12660172
- Il12a (interleukin 12a): involved in, IEA; ISO
- Il12b (interleukin 12b): involved in, IEA; ISO
- Ivl (involucrin): involved in, ISO
- Msh2 (mutS homolog 2): acts upstream of or within, IMP PMID:15166087
- Rela (Rela proto-oncogene, NFKB subunit): involved in, IEA; ISO
- Xpc (xeroderma pigmentosum, complementation group C): acts upstream of or within, IMP PMID:15010313

Further genes annotated to more specific terms (18):
Cdkn1a Crip1 Dsg1a Dsg1b Dsg1c Hyal1 Hyal2 Hyal3 Map2k3 Map2k6 Map3k20 Mapk11 Mapk14 Mfap4 Mme Nlrp1a Nlrp1b Stk11
